Organism: Mus musculus (genes given as human orthologs)
Source: Harmonizome dataset MPO Gene-Phenotype Associations
Set type: phenotype
Association: gene-phenotype associations from phenotyping studies of knockout mice
Measurement: association by various assays depending on phenotype

Genes (7):
CCNF, DLC1, ELOA, NCOA6, PAFAH1B1, PEX5, SMG1

Gene list: delayed brain development
the delay or slower progress of the growth and differentiation of the brain (Mammalian Phenotype Ontology, MP_0001889)
Link: http://www.informatics.jax.org/searches/Phat.cgi?id=MP:0001889
